# amphid process

Organism: Caenorhabditis elegans
Source: WormBase anatomy annotations

Neuronal process of an amphid neuron.

Genes expressed here (5):
- arr-1 (Beta-arrestin arr-1): WBPaper00025173
- arrd-6 (Arrestin C-terminal-like domain-containing protein): partial, WBPaper00005281
- hda-4 (Histone deacetylase 4): WBPaper00005287
- pam-1 (Puromycin-sensitive aminopeptidase): WBPaper00006165
- pkc-2 (Protein kinase C;Protein kinase C-like 2): WBPaper00002733

Identifier: WBbt:0005393
Parent terms: is a cell component; part of AWCR; part of AWCL; part of AWBR; part of AWBL; part of AWAR; part of AWAL; part of ASKR; part of ASKL; part of ASJR; part of ASJL; part of ASIR; part of ASIL; part of ASHR; part of ASHL; part of ASGR; part of ASGL; part of ASER; part of ASEL; part of AFDR; part of AFDL; part of ADLR; part of ADLL; part of ADFR; part of ADFL
